Set: Small Frontal Bone MP:0004377
Species: Mus musculus
Database: Enrichr library MGI Mammalian Phenotype Level 4 2024
Set type: genes associated with a phenotype
Resource: http://www.informatics.jax.org/

Genes (11):
- Alx1 (ALX homeobox 1)
- Nxn (nucleoredoxin)
- Fgfr2 (fibroblast growth factor receptor 2)
- Bmp1 (bone morphogenetic protein 1)
- Hcfc1 (host cell factor C1)
- Tgfb2 (transforming growth factor, beta 2)
- Tmem107 (transmembrane protein 107)
- Scube1 (signal peptide, CUB domain, EGF-like 1)
- Gja1 (gap junction protein, alpha 1)
- Rps6ka3 (ribosomal protein S6 kinase A3)
- Tfap2a (transcription factor AP-2, alpha)
